Organism: Gallus gallus
Source: Gene Ontology annotations
Aspect: biological process
Evidence codes: IBA biological aspect of ancestor; IEA electronic annotation

Genes annotated directly (1):
- TTC12 (tetratricopeptide repeat domain 12): involved in, IBA

Genes annotated directly: involved in, IEA (7):
- CCDC39 (coiled-coil domain containing 39)
- DNAAF1
- LRRC6 (leucine rich repeat containing 6)
- CCDC40 (coiled-coil domain containing 40)
- WDR78 (WD repeat domain 78)
- DAW1
- CCDC103 (coiled-coil domain containing 103)

Genes annotated directly: involved in, IEA; IBA (4):
DNAAF2, CCDC65, DRC1, PIH1D3

Further genes annotated to more specific terms (14):
CCDC63, DNAAF5, DNAH1, DNAH12, DNAH17, DNAH3, DNAH5L, DNAH7, DNAH8, DNAI1, DNAI2, DNAL1, WDR63, ZMYND10

GO term: axonemal dynein complex assembly
The aggregation, arrangement and bonding together of a set of components to form an axonemal dynein complex, a dynein complex found in eukaryotic cilia and flagella, in which the motor domain heads interact with adjacent microtubules to generate a sliding force which is converted to a bending motion.
Identifier: GO:0070286
Synonyms: dynein arm assembly
Parent terms: is a protein-containing complex assembly; part of axoneme assembly
Child terms with annotated genes: outer dynein arm assembly (13); inner dynein arm assembly (12)
